# adult doublesex pC1 (female) neuron

Organism: Drosophila melanogaster
Source: FlyBase phenotype annotations (phenotypic class, or the anatomical structure affected)

Doublesex-expressing neuron of the female that is part of a cluster in the posterior medial region of the protocerebrum. There are 5 of these cells per hemisphere and they are derived from the DM4 neuroblast (Ren et al., 2016). They are generally more active in virgin females than mated females (Wang et al., 2020). Subclasses can be distinguished by their characteristic branching patterns (Wang et al., 2020). They are cholinergic (Wang et al., 2020).

Genes whose perturbation gives this phenotype (1):
- Ptth (Prothoracicotropic hormone): Ptth<Δ.R> (adult stage) PMID:39240259

Identifier: FBbt:00047349
Synonyms: doublesex-expressing posterior Cell-1 (female); dsx-expressing posterior Cell-1 (female); dsx-pC1 (female)
Parent terms: is a adult DM4 lineage neuron; is a adult doublesex pC1 neuron; is a adult cholinergic neuron; part of female organism
